Organism: Homo sapiens
Source: Harmonizome dataset TargetScan Predicted Conserved microRNA Targets
Set type: microRNA
Association: target gene-microRNA associations predicted using conserved miRNA seed sequences
Measurement: association by computational motif search

Genes (730):
TAT UCK2 SORBS1 GSE1 ABTB2 DAGLA CNIH4 WASL KCNIP1 PHF3 MEX3C KAT6A ZBTB39 TLR8 CLDN12 IGFBP5 G3BP2 GLRX5 STAT3 ADNP ARHGAP20 MRPL44 MARCHF5 PEG10 SLBP
SON ZNF608 SRSF10 GRIK3 MAP2 KIAA1217 MIB1 MBNL1 ELFN1 FBXL17 ARB2A KIF1B MDFI AKAP1 TRANK1 RALGPS1 NKX2-5 OTUD1 BMP6 SCAF4 PLAG1 SECISBP2L RASSF3 RSF1 MSMO1
MAPT CNTFR TMEM158 PPM1D ZMYND19 NYAP2 MIDEAS BRD10 APBB2 SFMBT2 CHPF2 PDGFB SOX11 SPTLC2 SLC31A1 AKIRIN2 MAFG PXYLP1 TMEM255A ADIPOR2 POU4F2 HTRA3 GCA GMCL1 TOX4
PEX11B CNEP1R1 RBM12 PANK2 ATL2 CEP20 NTRK2 CKAP4 SEC16B WSB1 RTF1 SETD5 TBPL1 FAM167A YWHAE KLC2 EIF4H ANK3 SOCS7 FAT1 SLC7A14 EAF1 COG3 GDAP2 OTUD3
RASA1 JARID2 N4BP2 ST8SIA1 TANC2 ZC3H7A ST13 SALL1 FAM217B WEE1 HIC2 TRIB2 BMPR2 ZBTB43 RNF166 SEPTIN10 AFF1 PTPN11 PTMA MEF2C EGFL8 SYP CD2AP ADGRL3 POLQ
FANCM DDX3X CYP26B1 INSIG2 ZNRF3 UBR5 PROK2 CCNE2 TSPAN2 CEP57 ZIC3 DCUN1D4 SYNJ1 NRG2 RDX SMARCAD1 H1-0 SLC25A39 NLGN1 SEPTIN3 EIF4E TMEM106B LRRC42 SEPTIN11 COPZ1
ZBTB34 OSBPL11 JAM3 GAS1 SEC63 TUBB3 KLHDC10 UNC5C AP4E1 ATXN1L PPP4R1 APC NR3C1 DOCK3 YLPM1 ANKRD13B CACNB2 UBE2I ARPC5 TMED7 CNBP RBL2 PMEPA1 SASH1 NLK
ASB7 PAPPA SRSF3 HMGA2 TRHDE FOXN2 PCDH9 MYO10 MXD1 PRTG UNC13B PRDM2 PSMD9 EPS8 AUTS2 CAB39 LCOR ATAD2B CHIC1 SLC5A1 MAGEB2 ARRDC3 MIP ZCCHC14 STX7
LFNG FAM43A MAGED1 PTPRD ARF5 LYSMD2 PDAP1 HACD3 USP9X ANK2 SEH1L CAMTA1 SYT3 MRTFB OLFM3 EIF4EBP2 ABHD16A ENC1 AP1G1 ARF6 FGFR1 ZNF618 TBX2 AMER2 KLF9
SRSF2 ZFYVE28 PDE7A DPH3 ETV5 ZFPM2 ARMC8 GRIK2 NRXN3 EPG5 SURF4 INO80D FGF8 MYOZ2 GRM1 NCOR1 ACVR1B RUNX1T1 INHBB NDFIP1 CNKSR2 NDRG4 TRIP12 NEFL SAMD12
CHD7 MAVS CERS6 RNMT CELF1 QKI MMD CSRNP2 CHMP4B MAP2K3 HNRNPK TMEM154 KDELR2 CELF2 RAB11FIP5 AAK1 ARIH1 ZNF22 TOX SMAD1 GGA2 NUAK2 C2CD2L VDR IREB2
SLC39A14 TLE4 ZNF280D CSNK1D IGF1 ARHGEF7 SARAF POU2F1 RAB14 ZMYM3 GLIS2 PAF1 MYT1L CHD2 TTBK2 CSMD1 RCC2 PRKAR1A MYO5A JPH1 DR1 SSH2 PEAK1 TGFB2 PCED1B
GPATCH8 ATP8A1 FIGNL2 DSTYK BCL2L11 TMEM131 CACHD1 GNPTAB TACC1 FOXJ3 GAB2 FAM120A JADE1 ONECUT2 KIAA1549 BSN DTNA PAK2 HSBP1 ZBTB10 CSRNP3 IGDCC4 VAPA MPZL1 TSC1
ANP32E ACVR2A PANK1 LPP FBXO11 MEF2A AFG3L2 NEK7 MSN CAPRIN1 ZCCHC24 HSPA5 RBMS1 TDRKH BEX3 PDE5A TWF2 RABL3 CSMD2 DENND2B SEMA3A TSPYL5 TCF7L2 EIF4A2 TENM1
ALCAM CD164 YTHDF1 DCUN1D3 CHST2 NAV2 PSMD5 KMT2D CNN3 LDB2 MCC SEC61A2 USP37 NIPSNAP2 HOXC11 PWWP3B MCTS1 PTPA ADCYAP1R1 KCMF1 BICDL1 PJA1 SETBP1 ZFR GOLGA1
C5orf24 SHC3 TRPV1 TBC1D9 NEO1 XRCC6 ABHD17B TEX261 TOMM70 DOCK9 CRIM1 AKAP6 SMYD1 PIK3R3 AFDN DDA1 CUL5 TRMT9B MEF2D FRAT2 LHFPL6 DYRK1A CTCF SPINT1 HECTD4
GALNT2 CHORDC1 PIP4K2C IVNS1ABP SNCA LYSMD3 SHANK3 NCALD LRIG1 MFHAS1 SPAG9 AMPD2 ACLY PTBP3 PLA2G15 GJC1 ZBTB18 GNAI3 PEX5L RCOR1 IPO7 GLCCI1 AMD1 HMGB3 FLRT2
FBXL7 KATNB1 KLF5 NCAN HDAC4 ZNF148 VEGFD UBE2Q1 TLE5 TEC COPS2 EDEM3 PRDM16 NR3C2 AKAP13 CUL3 KMT5B TMEM242 PLCL1 FLT1 RAB6A GAREM1 PTPRF YWHAQ TAOK2
CCDC88A PTP4A2 UXS1 APP KCNMB3 SRCIN1 ATXN7 UBE2K CTTNBP2NL PTP4A1 MYO1E SPATA2 DOK6 GJA3 AFAP1L2 ADGRL1 ATP2B1 TGIF2 TENT2 PCYT1B BNIP2 SMOC1 SOST RABEP1 OGDH
ACSL3 NRCAM PHACTR2 UBQLN1 UBR2 FXR1 CAMK1D RRAS CLTC LSM5 SUFU FLRT3 ENOX2 BBC3 POLR2D HOOK3 GLUD1 LRRTM4 SNX29 AIRIM ZNF385B MYH9 VTI1A FBXO42 PALM2AKAP2
ATP2B3 UBQLN2 PNPO WASF3 CUX1 VAT1L THBS2 PAPOLG ACVR2B BCL7A WDR6 CAMK2G HOXD9 TIA1 TIGIT NEXMIF DYNLL2 FOXO1 AMER1 MACF1 SINHCAF MTMR9 MBOAT2 GPM6A FBXL20
SPSB1 ZDHHC17 PDK3 TERF2 PLAUR KCNH8 FIGN ANP32A MAP1A LBH CCSER2 FAM199X NR4A1 BDNF RNF111 EIF4E3 BCL11A NRIP3 SYNJ2BP ARID1A CALM1 EFNB2 USP9Y NUDCD3 PPP2R1A
ZC3HAV1 CCND2 CSNK2A1 ATP9A CAVIN1 CDK19 CNOT2 CD247 SS18L1 YWHAZ EPB41L1 BCL2L1 EFHD2 KIF1A ING4 SP3 ATP13A3 PCDH19 PXN BCL9L ZNF831 ZNRF1 TLE3 RASGRF1 REEP1
PDPK1 APOOL RTN3 SDAD1 SEMA5A ZNF365 DCLRE1B STIMATE SCN2B MTX3 MYRF HS2ST1 OTX1 MAPK1IP1L CREBRF CREBL2 NTM KCNMA1 MEAK7 SLC24A2 DHDDS KDM4B ZFHX4 ARID2 TRMT2B
BANP IFFO2 FAM110B LSAMP ENY2 MAF TMEM121B TET1 SDK1 RCOR3 KPNA4 DCP1A MLXIP OLIG2 SLC5A3 ARHGAP32 INPP4A WNK3 DUSP19 B4GALT1 KIF21B ACTRT3 ZBTB38 SPPL3 NAA50
FAM216B CDS2 IPO5 UVRAG GNB1 PPP1R2 SRGAP3 FAT2 MNT UBE2QL1 GZF1 CIAPIN1 PUM2 PTPRJ CELSR2 FAF2 SCD TNRC6B PDE7B TET3 ARF3 TMEM132E PAPSS2 DRP2 DNM3
SRSF1 ZNF592 RAPH1 SHANK2 RPS6KA3 ADAMTS5 TAOK1 RORA NUFIP2 ASIC1 DNAJC6 WDR82 RALBP1 LDLRAD4 KLHL24 RDH10 THRB STX12 FOXO3 KIAA0232 PAG1 UBFD1 CASC3 RAB8B TARDBP
PURB MAST4 NFIA ESRRG FBXW2 MBNL3 JDP2 HYCC2 NEBL RAB3B SH3PXD2A CPEB4 GRSF1 VMA21 PLXNA2 RBFOX2 BBX AFF2 SCAI GPR180 ZNF512B TSHZ2 FBXO45 HAP1 SLC6A17
LRATD1 PRRX1 KCNK10 RHOQ AP3S2 LARP4B IKZF2 ARPIN-AP3S2 BCL11B UBN2 ZNF609 STK24 SOCS5 FYCO1 GATAD2B SMIM12 ETV1 PDP2 TTYH3 TET2 KDM5A VPS13C CLSPN RAB11FIP4 MDM4
RAB11A LARP1 DDHD1 SLITRK4 CHST3

Gene list: hsa-miR-3120-3p
Link: http://www.targetscan.org/cgi-bin/targetscan/vert_70/targetscan.cgi?mirg=hsa-miR-3120-3p
